# abnormal membrane organization

Organism: Schizosaccharomyces pombe
Source: PomBase single-locus phenotype annotations

A cellular process phenotype in which cellular membrane organization is abnormal. Cellular membrane organization results in the assembly, arrangement of constituent parts, or disassembly of a lipid bilayer membrane, such as the plasma membrane or an organelle membrane.

Genes whose perturbation gives this phenotype (1):
- hva22 (ER membrane organization protein, HVA22/TB2/DP1 family protein): hva22-deltaN29 (partial_amino_acid_deletion, Not assayed or wild type, microscopy) PMID:37191320; hva22-deltaC21-60 (partial_amino_acid_deletion, Not assayed or wild type, microscopy) PMID:37191320

Further genes annotated to more specific terms (49):
- acp1 (F-actin-capping protein alpha subunit)
- acp2 (F-actin-capping protein beta subunit acp2)
- bqt1 (bouquet formation protein Bqt1)
- cam1 (calmodulin)
- cdt2 (WD repeat protein Cdt2)
- csn1 (COP9/signalosome complex subunit Csn1)
- csn2 (COP9/signalosome complex subunit Csn2)
- dms1 (protein Dms1)
- erp2 (COPII-coated vesicle-associated protein Erp2/3/4)
- erp5 (COPII-coated vesicle-associated protein Erp5/Erp6)
- fcp1 (RNA polymerase II CTD phosphatase Fcp1)
- fus1 (formin Fus1)
- leu1 (3-isopropylmalate dehydrogenase)
- mcp4 (protein Mcp4/Mug101)
- mei2 (RNA-binding protein Mei2)
- mei3 (meiosis inducing protein Mei3;protein Mei3)
- mei4 (DNA-binding forkhead transcription factor, meiotic Mei4)
- mes1 (protein Mes1)
- meu14 (sporulation specific PIL domain protein Meu14)
- mfr1 (ubiquitin ligase Mfr1)
- mug27 (protein kinase Mug27/Slk1)
- mug28 (RNA-binding protein Mug28, implicated in mRNA processing)
- neo1 (flippase Neo1)
- npg1 (GTPase regulator)
- pik1 (1-phosphatidylinositol 4-kinase Pik1)
- pik3 (phosphatidylinositol 3-kinase Pik3)
- prm1 (conjugation protein Prm1)
- sec8 (exocyst complex subunit Exo4)
- sec9 (protein transport protein)
- skp1 (SCF ubiquitin ligase complex subunit Skp1)
- spe2 (adenosylmethionine decarboxylase Spe2)
- spn2 (septin spn2)
- spo13 (protein Spo13)
- spo14 (GDP/GTP exchange factor Spo14)
- spo15 (mitotic and meiotic spindle pole body protein, gamma tubulin complex linker-related Spo15)
- spo20 (phosphatidylinositol/phosphatidylcholine transfer protein Spo20)
- spo3 (sporulation protein Spo3)
- spo4 (serine/threonine protein kinase (DDK family) Spo4)
- spo5 (meiotic RNA-binding protein 1)
- spo7 (ArfGEF Spo7)
- spo9 (ER farnesyl pyrophosphate synthetase Erg20)
- srm1 (spermidine synthase)
- sst4 (ESCRT 0 complex subunit sst4)
- tpp1 (trehalose-6-phosphate phosphatase Tpp1)
- vps17 (retromer complex subunit Vps17)
- vps5 (retromer complex subunit Vps5)
- ypt2 (GTPase Ypt2)
- ypt3 (Rab11 family GTPase Ypt3)
- ypt7 (GTPase Ypt7)

Identifier: FYPO:0001013
Synonyms: abnormal cellular membrane organization; abnormal membrane organisation
Parent terms: is a abnormal cellular component organization
Child terms with annotated genes: abnormal membrane organization during nitrogen starvation (1); abnormal membrane organization during vegetative growth (7); abnormal prospore membrane formation (42); abnormal membrane organization during mating (1)
